microRNA set: Galactose metabolism
Species: Mus musculus
Database: miEAA, KEGG mature

microRNAs (58):
mmu-miR-10a-5p, mmu-miR-10b-5p, mmu-miR-1188-5p, mmu-miR-1192, mmu-miR-1195, mmu-miR-1199-5p, mmu-miR-124-3p, mmu-miR-129-1-3p, mmu-miR-129-2-3p, mmu-miR-139-5p, mmu-miR-181b-5p, mmu-miR-1843a-5p, mmu-miR-1843b-5p, mmu-miR-1896, mmu-miR-193a-3p, mmu-miR-193b-3p, mmu-miR-1969, mmu-miR-26a-5p, mmu-miR-3057-5p, mmu-miR-3064-3p, mmu-miR-3064-5p, mmu-miR-3066-5p, mmu-miR-3075-5p, mmu-miR-3085-3p, mmu-miR-3089-5p,
mmu-miR-3109-3p, mmu-miR-329-3p, mmu-miR-339-5p, mmu-miR-340-5p, mmu-miR-344d-3p, mmu-miR-344e-3p, mmu-miR-3470a, mmu-miR-362-3p, mmu-miR-384-3p, mmu-miR-410-3p, mmu-miR-434-3p, mmu-miR-453, mmu-miR-466f-3p, mmu-miR-466i-3p, mmu-miR-466l-3p, mmu-miR-466m-3p, mmu-miR-466o-3p, mmu-miR-495-3p, mmu-miR-5103, mmu-miR-5135, mmu-miR-546, mmu-miR-592-5p, mmu-miR-665-3p, mmu-miR-669n, mmu-miR-688,
mmu-miR-706, mmu-miR-764-3p, mmu-miR-7a-5p, mmu-miR-7b-5p, mmu-miR-804, mmu-miR-871-5p, mmu-miR-878-3p, mmu-miR-9-5p
